cystinuria
Rattus norvegicus, Rat Genome Database disease ontology annotations

An amino acid metabolic disorder that involves the formation of cystine stones in the kidneys, ureter, and bladder.

Identifier: DOID:9266
Synonyms: CSNU; CSNU1; CSNU3; cystinurias; SLC3A1-RELATED CONDITION
Parent terms: is a urolithiasis; is a ureteral disease; is a bladder disease; is a Renal Aminoacidurias; is a amino acid metabolic disorder
Child terms with annotated genes: hypotonia-cystinuria syndrome (4)
Evidence codes: ISO sequence orthology; ISS sequence or structural similarity

Genes annotated directly (3):
- Slc7a9 (solute carrier family 7 member 9): ISO from CTD; ISO from OMIM; ISO from ClinVar PMID:10471498; 2 more
- Slc3a1 (solute carrier family 3 member 1): ISO from CTD; ISO from OMIM; ISO from ClinVar PMID:10464673; 1 more | susceptibility, ISO PMID:8054986
- Cenpf (centromere protein F): ISO from ClinVar PMID:25741868

Further genes annotated to more specific terms (3):
- Camkmt (calmodulin-lysine N-methyltransferase)
- Ppm1b (protein phosphatase, Mg2+/Mn2+ dependent, 1B)
- Prepl (prolyl endopeptidase-like)
